HUP-T4
Homo sapiens, Harmonizome dataset COSMIC Cell Line Gene CNV Profiles

Set type: cell line
Association: gene-cell line associations by copy number variation of gene across cell lines
Measurement: copy number variation by microarray

High copy number (33):
- DENND4C (DENN domain containing 4C)
- RPS6 (ribosomal protein S6)
- FDFT1 (farnesyl-diphosphate farnesyltransferase 1)
- CTSB (cathepsin B)
- NEIL2 (nei like DNA glycosylase 2)
- GATA4 (GATA binding protein 4)
- LINC02905 (long independently transcribed non-coding RNA 2905)
- MIR491 (microRNA 491)
- LINC00208 (long independently transcribed non-coding RNA 208)
- BLK (BLK proto-oncogene, Src family tyrosine kinase)
- SLC35G5 (solute carrier family 35 member G5)
- FAM167A (family with sequence similarity 167 member A)
- MIR598 (microRNA 598)
- MTMR9 (myotubularin related protein 9)
- XKR6 (XK related 6)
- TDH (L-threonine dehydrogenase (pseudogene))
- FAM167A-AS1 (FAM167A antisense RNA 1)
- FOCAD (focadhesin)
- MIR4474 (microRNA 4474)
- MLLT3 (MLLT3 super elongation complex subunit)
- MIR4473 (microRNA 4473)
- SNORA30 (small nucleolar RNA, H/ACA box 30)
- SLC24A2 (solute carrier family 24 member 2)
- ACER2 (alkaline ceramidase 2)
- BNC2 (basonuclin zinc finger protein 2)
- CNTLN (centlein)
- CCDC171 (coiled-coil domain containing 171)
- LOC100130964 (ADAM metallopeptidase domain 3A-like)
- ADAM18 (ADAM metallopeptidase domain 18)
- PLPP5 (phospholipid phosphatase 5)
- NSD3 (nuclear receptor binding SET domain protein 3)
- LETM2 (leucine zipper and EF-hand containing transmembrane protein 2)
- DDHD2 (DDHD domain containing 2)

Low copy number (22):
- PUM3 (pumilio RNA binding family member 3)
- VLDLR (very low density lipoprotein receptor)
- KCNV2 (potassium voltage-gated channel modifier subfamily V member 2)
- DMRT2 (doublesex and mab-3 related transcription factor 2)
- SMARCA2 (SWI/SNF related BAF chromatin remodeling complex subunit ATPase 2)
- DMRT3 (doublesex and mab-3 related transcription factor 3)
- DOCK8 (dedicator of cytokinesis 8)
- DMRT1 (doublesex and mab-3 related transcription factor 1)
- DOCK8-AS1 (DOCK8 antisense RNA 1)
- RFX3 (regulatory factor X3)
- KANK1 (KN motif and ankyrin repeat domains 1)
- MIR876 (microRNA 876)
- MIR873 (microRNA 873)
- LRRC19 (leucine rich repeat containing 19)
- PLAA (phospholipase A2 activating protein)
- CAAP1 (caspase activity and apoptosis inhibitor 1)
- IFT74 (intraflagellar transport 74)
- LINGO2 (leucine rich repeat and Ig domain containing 2)
- LOC100506422
- TUSC1 (tumor suppressor candidate 1)
- IZUMO3 (IZUMO family member 3)
- ELAVL2 (ELAV like RNA binding protein 2)
